GXYLT2
Homo sapiens, miEAA, NPInter mature

microRNAs (26):
hsa-miR-1271-5p hsa-miR-708-3p hsa-miR-548e-3p hsa-miR-3128 hsa-miR-29b-2-5p hsa-miR-421 hsa-miR-548p hsa-miR-513b-5p hsa-miR-182-3p hsa-miR-132-3p hsa-miR-377-3p hsa-miR-1303 hsa-miR-767-3p hsa-miR-4282 hsa-miR-548f-3p hsa-miR-29c-3p hsa-miR-888-3p hsa-miR-548a-3p hsa-miR-212-3p hsa-miR-342-3p hsa-miR-502-3p hsa-miR-29a-3p hsa-miR-28-3p hsa-miR-651-5p hsa-miR-3065-3p
hsa-miR-96-3p
